Organism: Homo sapiens
Source: miEAA, miRTarBase mature

microRNAs (35):
hsa-miR-3202 hsa-miR-4533 hsa-miR-7843-5p hsa-miR-17-3p hsa-miR-3179 hsa-miR-3158-5p hsa-miR-6762-5p hsa-miR-6503-5p hsa-miR-4436b-3p hsa-miR-4771 hsa-miR-3166 hsa-miR-6880-5p hsa-miR-4632-5p hsa-miR-6845-5p hsa-miR-4640-5p hsa-miR-8071 hsa-miR-1-3p hsa-miR-92a-3p hsa-miR-1273h-3p hsa-miR-4726-5p hsa-miR-2467-3p hsa-miR-1184 hsa-miR-4257 hsa-miR-6735-5p hsa-miR-6879-5p
hsa-miR-6134 hsa-miR-484 hsa-miR-3165 hsa-miR-149-5p hsa-miR-3616-3p hsa-miR-1205 hsa-miR-17-5p hsa-miR-3190-3p hsa-miR-4527 hsa-miR-615-3p

microRNA set: NOC2L
